Organism: Homo sapiens
Source: miEAA, miRPathDB Reactome mature

microRNAs (10):
- hsa-miR-144-5p
- hsa-miR-16-5p
- hsa-miR-186-5p
- hsa-miR-18a-5p
- hsa-miR-200a-3p
- hsa-miR-203a-3p
- hsa-miR-223-3p
- hsa-miR-323a-3p
- hsa-miR-371b-3p
- hsa-miR-556-3p

microRNA set: Association of TriC/CCT with target proteins during biosynthesis
